Disease: renal-hepatic-pancreatic dysplasia
Species: Danio rerio
Database: Alliance of Genome Resources disease annotations
Description: A physical disorder characterized by pancreatic fibrosis, renal dysplasia and hepatic dysgenesis; it is usual fatal soon after birth.
Identifier: DOID:0060259
Synonyms: Ivemark's syndrome; RHPD
Parent terms: is a physical disorder; is a pancreas disease; is a cystic kidney disease; is a liver disease
Child terms with annotated genes: Meckel syndrome 7 (1)
Evidence codes: IEA electronic annotation

Associated genes (2):
- nek8 (NIMA-related kinase 8): implicated via orthology, IEA based on NEK8 (Hsa)
- nphp3 (nephronophthisis 3): implicated via orthology, IEA based on NPHP3 (Hsa)
